NCOA3 human tf ARCHS4 coexpression
Homo sapiens, Enrichr library ARCHS4 TFs Coexp

Set type: genes whose expression correlates most with the named gene across public RNA-seq samples
Resource: http://amp.pharm.mssm.edu/archs4

Genes (299):
ABCA12 ACKR3 ADAMTS19 ADAR ADIPOR2 AFTPH AKT1 ALDH3B2 ANXA9 AP1G1 AP4E1 APH1A APPBP2 ARFGEF2 ARPP19 ASXL2 ATMIN ATP11B ATP2A3 ATXN1L ATXN7 BAGE2 BAZ2A BCAS3 BCL2
BCL2L11 BCL9L BIRC6 BLK BLTP2 BMP7 BPTF BRIP1 BRWD1 BTLA CACNA1H CACNG4 CCDC144BP CCDC47 CCDC88C CD22 CDH1 CDK13 CDV3 CDYL2 CELSR2 CENPB CERS2 CHD8 CLDN3
CLDN4 CLTC CNOT1 CPNE3 CPT1A CRYBG1 CSDE1 CUX1 CYB561 DCDC2 DCLRE1B DCPH1 DDX42 DDX6 DENND4A DIAPH1 DICER1 DIDO1 EDEM1 EEF1A2 EEIG1 EEIG2 EIF2AK3 EIF4B EIF4BP7
ELF1 ELK4 EMP2 EPHB4 EPN3 EPPK1 ERBB3 ERMP1 ESR1 ESRP1 ESRP2 FAM120A FAM91A1 FCRLA FOXA1 FREM2 G6PD GATA3 GCN1 GFRA1 GID8 GJD3 GNA13 GNB2 GPER1
GRB2 GREB1 GRHL2 GSE1 GSPT1 GTF2I HACD2 HEATR6 HECTD1 HELZ HIPK1 HOXC13 HSPB1 HTT HUWE1 IGF1R IGLV4-60 IGSF3 IKZF2 IL20 INHBB INPP4B INPPL1 INTS2 IQANK1
IQGAP1 IRAG2 IRS1 ISY1-RAB43 ITSN2 JADE2 KDM2A KHNYN KREMEN2 KRT18 KRT19 KRT19P1 KRT8 KRT80 LLGL2 LNPEP LPCAT1 LRATD2 LRBA LRCH1 MAL2 MAP3K1 MAVS MBD2 MBOAT1
MBTPS1 MCCC2 MED13 MED13L MLPH MREG MS4A1 MYO5C N4BP3 NBN NELFCD NHERF1 NHSL3 NMD3 NOMO3 NOP9 NR2F2 NRAS NSD1 NUFIP2 NUP153 NUP210 OAS3 OSGIN2 OTULIN
PACS1 PAK2 PARD6B PARP14 PCF11 PCNX3 PCYT1A PDS5A PIEZO1 PIP5K1A PLCG1 PLEKHA2 PLEKHF2 POM121C PPP1R15B PPP1R3D PPP4R3A PRDM2 PREX1 PRMT6 PSMD6 PTBP3 PTPN1 PTPRK PURB
RAB35 RAD23B RALGAPB RCOR1 RET RNF169 RP11-564A8.8 RP5-1049G16.4 RTN4RL1 RUBCNL SACK1B SACK1H SEC16A SEMA3C SEMA4C SETDB1 SETX SF3B3 SGPP1 SIDT1 SIPA1L1 SLC25A24 SLC38A1 SLC39A6 SLC6A14
SLC7A2 SLC9A2 SMARCD2 SMCR8 SMG1 SMIM14 SP1 SP3 SPDEF SPOPL SPPL2A SPTSSB SREBF1 SSH3 STARD10 STAT1 STC2 STK4 STX16 SULF2 SYTL2 SYTL5 TACC1 TANC2 TASOR2
TATDN2P3 TBC1D9 TBC1D9B TBX2 TDRD5 TET3 TFAP2C TFF1 THEM6 THOC7 TLK2 TMEM131L TMEM164 TMEM64 TMOD3 TRAF3 TRAPPC10 TRIM25 TRIM33 TRIM37 TRIP12 TRPM7 TRPS1 TRRAP TTC39A
UBE2Z UBP1 UBR5 UHMK1 USP32 USP32P2 USP34 USP7 VANGL1 VMP1 VPS13B WARS1 WASHC5 WWP1 XBP1 ZBED6 ZBTB42 ZC3H11A ZDHHC20 ZDHHC7 ZNF217 ZNF318 ZNF512B ZNF687
